# Occipital Cortical Malformations

Organism: Homo sapiens
Source: Rat Genome Database disease ontology annotations
Evidence codes: IAGP association of genotype and phenotype

A syndrome characterized by seizures, sometimes associated with transient visual changes.

Genes annotated directly (1):
- LAMC3 (laminin subunit gamma 3): IAGP from ClinVar; IAGP from OMIM; IAGP from ClinVar PMID:16199547; 4 more

Identifier: DOID:9003313
Synonyms: occipital pachygyria and polymicrogyria; OCCM
Parent terms: is a complex cortical dysplasia with other brain malformations; is a visual epilepsy; is a syndrome
